Relations of Homo sapiens BTBD1 in MSigDB transcription factor motif sets, through Pathway Commons

BTBD1 has its expression controlled by ELK1; GABPA; GABPB2; PAX5; STAT1; STAT3; STAT5B.